SLA2 (Saccharomyces cerevisiae): relations recorded in curated interaction databases

SLA2 interacts with CCR4 (BioGRID) [PMID 29158339]; CCT3 (BioGRID) [PMID 18511909]; CHC1 (IntAct/BioGRID) [PMID 12181333, 15992543, 16429126, 18467557]; ENT1 (IntAct/BioGRID) [PMID 22927393]; FAS1 (IntAct/BioGRID) [PMID 16429126]; MDM1 (BioGRID) [PMID 22875988]; MPD2 (BioGRID) [PMID 22875988]; RPL28 (IntAct) [PMID 16429126]; RPL35A (IntAct) [PMID 16429126]; RPL38 (IntAct) [PMID 16429126]; SCD5 (BioGRID) [PMID 12181333]; SNX4 (IntAct) [PMID 16429126]; SSA2 (IntAct) [PMID 16429126].